Organism: Homo sapiens
Source: miEAA, miRWalk GO mature

microRNAs (43):
hsa-let-7b-5p, hsa-let-7c-5p, hsa-miR-101-3p, hsa-miR-124-3p, hsa-miR-128-3p, hsa-miR-132-3p, hsa-miR-138-5p, hsa-miR-143-3p, hsa-miR-148a-3p, hsa-miR-148b-3p, hsa-miR-155-5p, hsa-miR-16-5p, hsa-miR-181a-5p, hsa-miR-181b-5p, hsa-miR-181c-5p, hsa-miR-18a-3p, hsa-miR-192-5p, hsa-miR-193b-3p, hsa-miR-194-5p, hsa-miR-199a-5p, hsa-miR-21-5p, hsa-miR-215-5p, hsa-miR-216a-5p, hsa-miR-217-5p, hsa-miR-222-3p,
hsa-miR-29a-3p, hsa-miR-29b-3p, hsa-miR-29c-3p, hsa-miR-331-3p, hsa-miR-335-5p, hsa-miR-342-5p, hsa-miR-34a-5p, hsa-miR-369-5p, hsa-miR-375-3p, hsa-miR-449a, hsa-miR-449b-5p, hsa-miR-615-3p, hsa-miR-7-5p, hsa-miR-769-5p, hsa-miR-877-3p, hsa-miR-9-5p, hsa-miR-93-5p, hsa-miR-98-5p

microRNA set: GO0006346 methylation dependent chromatin silencing
